Transcription factor: XPA (XPA, DNA damage recognition and repair factor)
Species: Homo sapiens
Database: ChEA3, Enrichr query co-occurrence library
Content: the 300 genes that most often appear with the factor in gene lists submitted for enrichment analysis

Co-occurring genes (299):
NCOA3, BHLHE40, CTDSP2, PRNP, PDPK1, PXDN, FANCA, TRAF3, COLEC11, POLR1G, LRIG1, POLR1B, AURKB, JUN, PIK3R1, CHEK2, PRKCSH, CDKN1A, ITM2C, EGR1, DNPEP, TINAGL1, SGK1, DDR2, EPRS1,
PIGU, PKN1, HOOK2, PITRM1, FOS, MYC, PTP4A3, HHAT, CCND1, CIRBP, NFKBIA, KLF6, NDRG1, DDIT4, MRTFA, TCF7L2, SMAD3, HECA, IGF1R, IRS2, CCN2, BTG1, NR2F2, PCDHB16, BCL6,
HOOK1, GADD45A, NR3C1, ABCA1, HSPB1, PGF, VSIG2, TGFBR2, FOXO3, TXNIP, DUSP12, STAT1, RB1, GNPDA1, IGFBP3, JUNB, BRCA1, VEGFA, BCL2, BTG2, DPYSL2, EGFR, ERCC5, BRCA2, CELSR1,
RUNX1, GDF15, CHD6, DMTF1, SMIM29, CYP1B1, MCL1, ETS1, STAT3, MRPS7, NRIP1, KLF9, SERPINB8, ZMYND8, THBS1, CITED2, NEDD4L, CCNG2, MLF2, FBF1, SOCS2, ANXA1, FN1, CDKN1B, SESN1,
MDM2, IL6ST, JAK2, ATM, GADD45B, ZFHX3, ATRX, KLF4, HBP1, TGFBI, PDCD4, PLPPR3, HIF1A, MEF2C, MSH6, CXCR4, FLNB, HNRNPU, NPPC, CCN1, CCND2, BLM, AKAP12, PGAP3, ZFP36L1,
DLEC1, EFNA2, TPM1, DDIT3, ABL1, MRPS12, FYN, MAX, RGS2, VIM, HMGB2, ARHGEF3, PDE4DIP, FGFR1, PTEN, TOB1, SOAT2, FKBP5, MRPL41, CADPS2, MTUS1, ANXA2, ARID5B, ATF3, LPAR1,
ID3, ABCB1, NOTCH1, GNAS, CD9, KRAS, LUC7L3, PSMA7, TFRC, FASN, CD55, CAT, DHX15, RAD23B, CD44, PCNA, NFIA, ARRDC3, CREB1, PSIP1, CTNNB1, DUSP6, ATXN1, SDC4, ARTN,
LMNA, PRKCA, POLR2D, ZEB2, B2M, FOXO1, CDK1, MAFB, PTPN11, COL1A2, GADD45G, DHX8, TOP2A, SMARCA2, CD47, TSC22D3, MSH2, IER3, RARA, NEDD9, MAP3K1, ZEB1, MAP1B, AHNAK, SULF2,
NQO1, BIRC3, PARP1, MAF, IRF1, ID2, HSP90AA1, NFIL3, OSER1, LGALS3, PTK2, DDOST, ITGB1, NT5E, WSB1, AHR, PLK2, SMAD4, PTGS2, CXCL10, SYNE1, ESR1, NPM1, TRIB2, LGALS1,
ANKRD12, LONP1, FHL2, ATP1B1, TGFBR1, FZD9, SETBP1, NAP1L1, ID1, NF1, SLC2A1, CASP8, NUCB2, PKM, LMO7, KAT2B, PBX1, NLRP6, KLF2, SIRT1, RAD50, IRS1, NFKB1, MBNL1, SMC4,
LEF1, XPC, SLC38A1, TNFAIP3, SRCAP, ETS2, LPIN1, TIPARP, ASPH, CDK6, TGFBR3, ANK3, SPARC, GATD3, FEM1C, MXI1, LIFR, SGK3, PCMTD1, RAD51, CACNA1A, BMAL1, IFRD1, H1-2, ZFP36L2,
NFE2L2, PPARG, NRP1, TFDP2, GTPBP4, DEK, KLHL24, FNBP1, S1PR1, MLLT3, SFPQ, PHC2, HOOK3, LOX, BCL2L1, BID, ANTXR1, ITGB3, CLU, TIMP2, CXXC1, ZBTB16, TPD52L1, PRDM1
